microRNA set: GO0006875 cellular metal ion homeostasis
Species: Homo sapiens
Database: miEAA, miRWalk GO mature

microRNAs (3):
hsa-miR-122-5p, hsa-miR-378a-5p, hsa-miR-148b-3p
